Organism: Dictyostelium discoideum
Source: Gene Ontology annotations
Aspect: molecular function
Evidence codes: ISS sequence or structural similarity

Genes annotated directly (1):
- kcnma1: enables, ISS

GO term: voltage-gated potassium channel activity
Enables the transmembrane transfer of a potassium ion by a voltage-gated channel. A voltage-gated channel is a channel whose open state is dependent on the voltage across the membrane in which it is embedded.
Identifier: GO:0005249
Synonyms: voltage gated potassium channel activity; voltage-dependent potassium channel activity; voltage-gated potassium ion channel activity; voltage-sensitive potassium channel
Parent terms: is a potassium channel activity; is a voltage-gated monoatomic cation channel activity
